G08146BT
Homo sapiens, Harmonizome dataset GlyGen Glycosylated Proteins

Link: https://glygen.org/glycan/G08146BT
Set type: glycan
Association: protein-ligand (chemical) associations curated from protein association studies
Measurement: association by literature curation

Genes (60):
- ACE2 (angiotensin converting enzyme 2)
- ADAMDEC1 (ADAM like decysin 1)
- APOD (apolipoprotein D)
- APOH (apolipoprotein H)
- AZGP1 (alpha-2-glycoprotein 1, zinc-binding)
- BTF3P11 (basic transcription factor 3 pseudogene 11)
- BTN1A1 (butyrophilin subfamily 1 member A1)
- C4A (complement C4A (Chido/Rodgers blood group))
- C4B (complement C4B (Chido/Rodgers blood group))
- CA6 (carbonic anhydrase 6)
- CD36 (CD36 molecule (CD36 blood group))
- CD40LG (CD40 ligand)
- CFH (complement factor H)
- CHRDL2 (chordin like 2)
- CLU (clusterin)
- CP (ceruloplasmin)
- CSN1S1 (casein alpha s1)
- EPO (erythropoietin)
- F11 (coagulation factor XI)
- F3 (coagulation factor III, tissue factor)
- F7 (coagulation factor VII)
- FSHB (follicle stimulating hormone subunit beta)
- FST (follistatin)
- GBA1 (glucosylceramidase beta 1)
- HP (haptoglobin)
- HPX (hemopexin)
- IGHA1 (immunoglobulin heavy constant alpha 1)
- IGHA2 (immunoglobulin heavy constant alpha 2 (A2m marker))
- IGHE (immunoglobulin heavy constant epsilon)
- IGHG1 (immunoglobulin heavy constant gamma 1 (G1m marker))
- IGHG2 (immunoglobulin heavy constant gamma 2 (G2m marker))
- IGHG3 (immunoglobulin heavy constant gamma 3 (G3m marker))
- IGHG4 (immunoglobulin heavy constant gamma 4 (G4m marker))
- IGHM (immunoglobulin heavy constant mu)
- ITIH4 (inter-alpha-trypsin inhibitor heavy chain 4)
- JCHAIN (joining chain of multimeric IgA and IgM)
- KLK3 (kallikrein related peptidase 3)
- KLK6 (kallikrein related peptidase 6)
- LCP1 (lymphocyte cytosolic protein 1)
- LGALS3BP (galectin 3 binding protein)
- LRG1 (leucine rich alpha-2-glycoprotein 1)
- LTF (lactotransferrin)
- LUM (lumican)
- MFGE8 (milk fat globule EGF and factor V/VIII domain containing)
- MRC1 (mannose receptor C-type 1)
- PIGR (polymeric immunoglobulin receptor)
- PROC (protein C, inactivator of coagulation factors Va and VIIIa)
- PSAP (prosaposin)
- QSOX1 (quiescin sulfhydryl oxidase 1)
- SELENOP (selenoprotein P)
- SERPINA1 (serpin family A member 1)
- SERPINA3 (serpin family A member 3)
- SPARCL1 (SPARC like 1)
- TGOLN2 (trans-golgi network protein 2)
- THBS1 (thrombospondin 1)
- TIMP1 (TIMP metallopeptidase inhibitor 1)
- TLR2 (toll like receptor 2)
- TNC (tenascin C)
- TNFSF13 (TNF superfamily member 13)
- VTN (vitronectin)
